Lymphocyte Rich Classical Hodgkin Lymphoma
Homo sapiens, DisGeNET, curated associations

UMLS: C1266194
Class: Neoplastic Process

Associated genes (13):
- TNFRSF8 (TNF receptor superfamily member 8): score 0.30; CTD; 2 papers
- CSF3 (colony stimulating factor 3): score 0.30; CTD; 1 papers
- GATA3 (GATA binding protein 3): score 0.30; CTD; 1 papers
- GSTP1 (glutathione S-transferase pi 1): score 0.30; CTD; 1 papers
- IFNA2 (interferon alpha 2): score 0.30; CTD; 1 papers
- NFKBIA (NFKB inhibitor alpha): score 0.30; CTD; 1 papers
- PTPN1 (protein tyrosine phosphatase non-receptor type 1): score 0.30; CTD; 1 papers
- PVT1 (Pvt1 oncogene): score 0.30; CTD; 1 papers
- REL (REL proto-oncogene, NF-kB subunit): score 0.30; CTD; 1 papers
- CFLAR (CASP8 and FADD like apoptosis regulator): score 0.30; CTD; 1 papers
- MTHFD2 (methylenetetrahydrofolate dehydrogenase (NADP+ dependent) 2, methenyltetrahydrofolate cyclohydrolase): score 0.30; CTD; 1 papers
- UGT1A1 (UDP glucuronosyltransferase family 1 member A1): score 0.30; CTD; 1 papers
- KLHDC8B (kelch domain containing 8B): score 0.30; CTD; 0 papers
